chromosome passenger complex localization to kinetochore
Macaca mulatta, Gene Ontology annotations

A cellular protein complex localization that acts on a chromosome passenger complex; as a result, the complex is transported to, or maintained in, a specific location at the kinetochore. A chromosome passenger complex is a protein complex that contains the BIR-domain-containing protein Survivin, Aurora B kinase, INCENP and Borealin, and coordinates various events based on its location to different structures during the course of mitosis.

Identifier: GO:0072356
Synonyms: chromosomal passenger complex localization to kinetochore; CPC complex localization to kinetochore; CPC localization to kinetochore
Parent terms: is a protein-containing complex localization; is a protein localization to kinetochore
Aspect: biological process
Evidence codes: IBA biological aspect of ancestor; IEA electronic annotation

Genes annotated directly (1):
- RCC2 (regulator of chromosome condensation 2): involved in, IBA; IEA
